Disease: Diabetic Foot
Species: Mus musculus
Database: Rat Genome Database disease ontology annotations
Description: Common foot problems in persons with DIABETES MELLITUS, caused by any combination of factors such as DIABETIC NEUROPATHIES; PERIPHERAL VASCULAR DISEASES; and INFECTION. With the loss of sensation and poor circulation, injuries and infections often lead to severe foot ulceration, GANGRENE and AMPUTATION.
Identifier: DOID:9008212
Synonyms: Diabetic Feet; Diabetic Foot Ulcer
Parent terms: is a diabetic angiopathy; is a Foot Ulcer; is a diabetic neuropathy
Evidence codes: IMP mutant phenotype; ISO sequence orthology

Genes annotated directly (18):
- Adipoq (adiponectin, C1Q and collagen domain containing): ISO PMID:20836881
- Ager (advanced glycosylation end product-specific receptor): ISO PMID:21941211
- Crp (C-reactive protein, pentraxin-related): disease progression, ISO PMID:22712631
- Gja1 (gap junction protein, alpha 1): ISO PMID:22455314
- H19 (H19, imprinted maternally expressed transcript): ISO PMID:33174326 | ameliorates, IMP PMID:33174326
- Hif1a (hypoxia inducible factor 1, alpha subunit): ISO PMID:34293021
- Hspa1b (heat shock protein family A (Hsp70) member 1B): severity, ISO PMID:19731315
- Igf1 (insulin-like growth factor 1): ISO PMID:10727985
- Il15 (interleukin 15): ISO PMID:17014667
- Itgam (integrin alpha M): ISO PMID:37087778
- Mbl2 (mannose-binding lectin (protein C) 2): ISO PMID:19997692
- Mir17 (microRNA 17): ISO PMID:36333728
- Mir210 (microRNA 210): ISO PMID:34293021
- Mmp9 (matrix metallopeptidase 9): severity, ISO PMID:22688339
- Notch1 (notch 1): ISO PMID:30886104
- Plat (plasminogen activator, tissue): ISO PMID:17275886
- Ptx3 (pentraxin related gene): ISO PMID:30767386
- Tlr4 (toll-like receptor 4): susceptibility, ISO PMID:23936790
